Organism: Homo sapiens
Source: Harmonizome dataset GO Biological Process Annotations 2015
Set type: biological process

Genes (59):
CEP250, HAUS2, SGO1, UXT, CDK1, CNTLN, SLC16A1, ROCK2, ARHGEF10, C2CD3, HAUS4, NEK2, CKAP5, OFD1, BBS4, CEP68, NPM1, PLK4, FBXW5, HAUS8, TUBE1, CEP152, CETN2, KIF11, XRCC2,
HEPACAM2, SASS6, NDEL1, CDK5RAP2, PPP1R12A, PLK1, HAUS3, BRCA1, GADD45A, HAUS6, NDE1, USP33, BRSK1, HAUS1, PKD2, PCM1, PCLAF, CEP135, CHD3, CPAP, SSX2IP, HAUS7, CROCC, AURKA, CCP110,
CEP63, ARL2, CDK2, CNTROB, STIL, KIF3B, CETN3, BRCA2, HAUS5

Gene list: centrosome organization
A process that is carried out at the cellular level which results in the assembly, arrangement of constituent parts, or disassembly of a centrosome, a structure comprised of a pair of centrioles and peri-centriolar material from which a microtubule spindle apparatus is organized. (Gene Ontology, GO_0051297)
Link: http://amigo.geneontology.org/amigo/term/GO:0051297
